Sistrurus catenatus edwardsi: curated Gene Ontology annotations
Source: UniProt-GOA
Evidence codes: ISS sequence or structural similarity

L-amino-acid oxidase activity (molecular function, GO:0001716)
- B0VXW0 (L-amino-acid oxidase): enables, ISS
